Organism: Homo sapiens
Source: ChEA3 tissue library, adipose
Content: genes co-expressed with the factor in samples of this tissue

Co-expressed genes (300):
GMEB1 ZNF346 POLR3A TEX10 POLR1G EYA3 RFT1 CEP76 CABYR ECD FIP1L1 KDM1A SMARCC1 DDX10 TONSL NME6 CENPL POLR3D B3GALNT2 EMC1 S1PR2 THOC5 ZDHHC9 TGS1 ZRANB3
UTP25 ZNF283 ZNF215 ZBTB3 ZFP82 EXOSC2 TTLL4 DNAJC16 BCAS4 ISG20L2 SART3 SNIP1 GNL3L CHAF1B PDCD11 POLR1A AMER1 UTP20 DCP1B ZFP64 AGMAT RBM12 TRIM32 PIF1 CDK12
MOCS3 TCF20 SLC4A1AP EIF4G3 KIAA0586 MTFMT QPCTL GALK2 MED17 XPO5 FRRS1 MOCOS ECT2 RDH13 DNAI4 LARS1 YEATS2 CHEK2 AC063976.7 ZNF280C ZNF669 ABCB9 SFXN5 ZNF526 COA7
PCDHGB3 YARS1 CFAP20DC ZNF490 TP53BP1 DHX8 SPC24 ZNF543 SEH1L ZSCAN20 MPI GMPS IL1RAP CCDC142 ZNF583 RNF111 MAP4K4 NAV3 PSPN XYLB CPT1C SF3B3 RP11-244H3.4 NMNAT1 ORAI2
BTBD7 KLHL11 ANKRD17 HDAC8 SIPA1L3 RPL39L FAM161A AREL1 URB1 ZSCAN22 PRPF4 SENP1 EVC2 ARHGAP22 INTS4 SMARCA4 IPPK ERC1 CAPRIN1 TAF2 MAP1A FUT8 PCDHGA8 PDE12 BRIP1
RPLP0P2 POLH SPA17 TRIM11 RRP12 BNC2 FGGY LCTL SCLT1 AP3B1 PCDHGA5 KDM5B GJC1 FBXL18 C12orf43 CHEK1 TBCCD1 CEP170P1 PCLAF ARL10 DENND2C ARSG AP5S1 AP4E1 MTAP
MORN1 FERRY3 ZXDB ZNF544 DOCK7 UBE3D GNG4 ESCO2 ZNF619 METAP1 IRGQ ZNF724 CFAP299 RUVBL1 ZNF250 KCNJ14 PAK1 POP1 ZNF74 RILPL1 SPRED3 ZNF567 RP11-345J4.5 NAT10 GLIS3
CYP20A1 ZNF713 RP11-1035H13.3 ALG11 ZC3H14 AP1S3 SIMC1 NIM1K UTP11 IFT81 DCAF13 PCDHGA11 SLC60A2 FIRRM QSER1 STPG1 CKAP5 ZNF134 ZKSCAN5 XPNPEP3 SAP130 PPP1R10 ZNF225 CNOT10 AC007192.4
ABCF2 C9orf85 TSEN2 NF2 GTF3C4 ZNF714 GTPBP4 OGFOD1 GNB5 FAM227A MEAK7 GSTCD C19orf47 MOK MTBP PEX26 TNPO3 ZNF623 GEMIN5 IMPG2 LIMS3 QTRT2 ZNF221 ATP8B3 PRKCE
DNAH14 ANAPC1 NUP155 GSK3B ADGRD2 THG1L TRAF3IP2 ZNF609 MDH1B PSTK PRKCA DEPDC5 CENPBD2P OTULIN KCNG1 CLASP1 ENOX1 BEST1 DLG5 TRUB2 HACD3 AEN LRRC37A9P KCTD1 DNAH10
PCDHGA6 TG MTPAP RP11-286N22.8 GINS1 CLCN2 TTI1 ZNF365 ZNF81 RP11-468E2.4 ASB6 MTRNR2L1 TMEM131 TCP11L1 TDP1 TLCD5 NUP93 SPATS2 FAM216A SEC31A MSH6 DTD1 TXLNA WDR12 CHD4
SLC38A7 POLR3B NAA15 SDCCAG8 LARGE1 CNKSR3 EVC USP46 ZNF774 HEATR6 ADGRV1 SPICE1 ZIM3 LIN28A CBX5 MTRNR2L11 PNPT1 ZPR1 PRXL2C SMCR8 DDX31 WFDC1 FBXW8 CFAP263 ARCN1

Transcription factor: PKNOX1 (PBX/knotted 1 homeobox 1)
